GO Molecular Function GeneRIF
Organism: Caenorhabditis elegans
Source: WormEnrichr
Each entry lists genes linked to the term through PubMed papers that mention both.

sequence-specific DNA binding (GO:0043565): grh-1, ins-33, ceh-37, lin-1, lin-14
sequence-specific double-stranded DNA binding (GO:1990837): grh-1, ins-33, ceh-37, lin-1, lin-14
single-stranded RNA binding (GO:0003727): clk-2, drh-3, gld-3, tsn-1, laf-1, gld-1, gld-2, dna-2
small protein activating enzyme activity (GO:0008641): hsf-1, unc-108, gop-1, rga-4, wnk-1, rga-3, ced-4, gck-3
snoRNA binding (GO:0030515): pabp-2, rbd-1, cep-1, alg-1, wdr-46, skn-1
telomeric DNA binding (GO:0042162): trt-1, ceh-37, pot-1, pot-2, plp-1
transcription coactivator activity (GO:0003713): wrm-1, lit-1, pop-1, sys-1, src-1
transmembrane receptor protein kinase activity (GO:0019199): cam-1, ire-1, plr-1, mom-5, lin-18, mib-1, apl-1
ubiquitin-like protein ligase activity (GO:0061659): cif-1, ned-8, mel-26, cand-1, dcn-1
ubiquitin-like protein ligase binding (GO:0044389): xbp-1, crt-1, sun-1, pot-1, ned-8, arl-13, cand-1, dcn-1
ubiquitin conjugating enzyme activity (GO:0061631): ubc-18, wwp-1, uev-1, let-70, glr-1, tbx-2, ubc-9
voltage-gated cation channel activity (GO:0022843): unc-77, unc-8, grk-2, unc-80, nca-2, dop-3
voltage-gated potassium channel activity (GO:0005249): egl-2, mps-1, unc-36, egl-19, slo-2
zinc ion binding (GO:0008270): che-1, clh-3, ttm-1, crn-4, mtl-1, mtl-2
